regulation of Notch signaling pathway (GO:0008593)
Drosophila melanogaster, FlyEnrichr library GO Biological Process 2018

Set type: genes annotated to a Gene Ontology biological process

Genes (116):
EndoGI car eIF3f1 Psn neur dor AP-1mu mahe pk Bx E(bx) shrb Eps-15 numb Tsp3A l(2)gd1 Rala Ndfip Nedd4 al Arpc1 phyl l(2)gl Su(dx) mib1
Su(var)3-3 fng fz Hrs dx Utx VhaAC39-1 Tom Cln3 eIF3h Vha68-1 Mlf Rbcn-3B Vps28 stan lz ebi shi CycG Rab7 ct Nurf-38 H pzg Brms1
bun hbs dsh Uvrag spdo Rtf1 lt lsn Hey Vps36 Kul Tsp26A shams Ehbp1 Dap160 crb CoRest Vps39 aph-1 Vps4 smo CRMP alpha4GT1 ihog NimA
amx asf1 krz O-fut1 C15 scrib e(r) CG31139 Fkbp14 Smr dlg1 Vps20 Chi Arp3 Traf6 pigs Vps16A foxo dom rumi Hipk Ser insv lqf N
Nipped-A Vps25 Sara Chc Tsp86D Mettl3 Vps2 uif Usp10 Ero1L Caf1-105 DnaJ-1 insb Rbcn-3A Usp12-46 Myc
